Set: African Burkitt`s Lymphoma
Species: Homo sapiens
Database: Enrichr library GeDiPNet 2023
Set type: genes associated with a disease
Resource: http://gedipnet.bicnirrh.res.in/

Genes (15):
A4GALT ARID1A BBC3 CCT6B FTCD GNA13 HSBP1P2 MYC PBX1 PC PIK3R1 RET SALL3 SMARCA4 TCF3
